Phenotype: abnormal intestinal lipid absorption
Species: Mus musculus
Database: Mouse Genome Informatics, Mammalian Phenotype annotations of single-gene genotypes
Description: any anomaly in the ability of the body to take up lipids into the blood by absorption from the small intestine
Identifier: MP:0005342
Parent terms: is a abnormal intestinal absorption; is a abnormal lipid homeostasis
Child terms with annotated genes: abnormal intestinal cholesterol absorption (18)

Genes whose perturbation gives this phenotype (19):
- Sar1b (secretion associated Ras related GTPase 1B): Sar1b<em1Emle>/Sar1b<+> PMID:33964306; Sar1b<em2Emle>/Sar1b<+> PMID:33964306
- Muc1 (mucin 1, transmembrane): Muc1<tm1Gend>/Muc1<tm1Gend> PMID:15075252
- Clock (clock circadian regulator): Clock<m1Jt>/Clock<m1Jt> PMID:19387090
- Pnliprp2 (pancreatic lipase-related protein 2): Pnliprp2<tm1Gru>/Pnliprp2<tm1Gru> PMID:9813028
- C3 (complement component 3): C3<tm1Hrc>/C3<tm1Hrc> PMID:14615480
- Npc1l1 (NPC1 like intracellular cholesterol transporter 1): Npc1l1<tm1Yaio>/Npc1l1<tm1Yaio> PMID:15671032
- Slc10a2 (solute carrier family 10, member 2): Slc10a2<tm1Pda>/Slc10a2<tm1Pda> PMID:12819193
- 2010003K11Rik (RIKEN cDNA 2010003K11 gene): 2010003K11Rik<em1Cya>/2010003K11Rik<em1Cya> PMID:35093589
- Pnlip (pancreatic lipase): Pnlip<tm1Dyh>/Pnlip<tm1Dyh> PMID:12915407; Pnlip<tm1Dyh>/Pnlip<tm1Dyh> PMID:17604277
- Pitpna (phosphatidylinositol transfer protein, alpha): Pitpna<tm1Vab>/Pitpna<tm1Vab> PMID:12788952; Pitpna<Gt(OST1152)Lex>/Pitpna<Gt(OST1152)Lex> PMID:12788952
- Pex1 (peroxisomal biogenesis factor 1): Pex1<tm1.1Sjms>/Pex1<tm1.1Sjms> PMID:24503136
- Nil (neonatal intestinal lipidosis): Nil/Nil<+>
- Cel (carboxyl ester lipase): Cel<tm1Dyh>/Cel<tm1Dyh> PMID:17604277; Cel<tm1Dyh>/Cel<tm1Dyh> PMID:8636157; Cel<tm1Eaf>/Cel<tm1Eaf> PMID:10194330
- Akp3 (alkaline phosphatase 3, intestine, not Mn requiring): Akp3<tm1Jlm>/Akp3<tm1Jlm> PMID:14560000
- Pla2g1b (phospholipase A2, group IB, pancreas): Pla2g1b<tm1Dyh>/Pla2g1b<tm1Dyh> PMID:12376327
- Plagl2 (pleiomorphic adenoma gene-like 2): Plagl2<tm1Wjmv>/Plagl2<tm1Wjmv> PMID:17983586
- Mogat2 (monoacylglycerol O-acyltransferase 2): Mogat2<tm1Far>/Mogat2<tm1Far> PMID:19287392
- Cd36 (CD36 molecule): Cd36<tm1Mfe>/Cd36<tm1Mfe> PMID:17507371
- Tm6sf2 (transmembrane 6 superfamily member 2): Tm6sf2<tm1a(KOMP)Wtsi>/Tm6sf2<tm1a(KOMP)Wtsi> PMID:27013658

Further genes annotated to more specific terms (12):
Cyp2c70, Nr0b2, Abca1, Cyp27a1, Lima1, Cyp2a12, Hsd3b7, Cckar, Cyp8b1, Soat2, Abcb4, Cyp7a1
